Organism: Drosophila melanogaster
Source: Alliance of Genome Resources curated wild-type expression
Further genes annotated only to more specific terms: 2629

Genes expressed here (50):
- Adh (Alcohol dehydrogenase): (larval stage, protein expression) PMID:2497742; (third instar larval stage, in situ reporter) PMID:11832249
- alphaTry (alphaTrypsin): (third instar larval stage, RNA in situ) PMID:2414727
- arm (armadillo): (larval stage, protein expression) PMID:2225066
- bab1 (bric a brac 1): (embryonic stage, in situ reporter) PMID:2558050
- ben (bendless): (third instar larval stage, RNA in situ) PMID:8394720
- betaTry (betaTrypsin): (third instar larval stage, RNA in situ) PMID:2414727
- by (blistery): (embryonic stage 17, in situ reporter) PMID:15030759
- Cdc42 (Cell division cycle 42): (embryonic stage, northern) PMID:7958857
- Cndp2 (Cytosolic non-specific dipeptidase 2): (embryonic stage, RNA in situ) PMID:1524829
- CrebA (Cyclic-AMP response element binding protein A): (third instar larval stage, transcript expression) PMID:1532159
- dlg1 (discs large 1): (embryonic stage, immunohistochemistry) PMID:1651169
- eIF4E1 (eukaryotic translation initiation factor 4E1): (embryonic stage, RNA in situ) PMID:9065696
- en (engrailed): (third instar larval stage, in situ reporter) PMID:7796812
- esg (escargot): (embryonic stage, in situ reporter)
- faf (fat facets): (larval stage, immunohistochemistry) PMID:1295747; (third instar larval stage, in situ reporter) PMID:1295747
- fra (frazzled): (embryonic stage, RNA in situ) PMID:8861904
- Galphao (G protein alpha subunit o): (embryonic stage 16, in situ reporter) PMID:10352022; (embryonic stage 15, immunohistochemistry) PMID:10352022; 4 more
- gammaTry (gammaTrypsin): (third instar larval stage, RNA in situ) PMID:2414727
- how (held out wings): (embryonic stage 16, in situ reporter) PMID:28305845; (embryonic stage 13, in situ reporter) PMID:28305845; 6 more
- hts (hu li tai shao): (embryonic stage, immunohistochemistry) PMID:8913030
- Jon25Bi (Jonah 25Bi): (third instar larval stage, northern) PMID:9473638
- l(3)mbn (lethal (3) malignant blood neoplasm): (larval stage, northern) PMID:8174791
- LanA (Laminin A): (embryonic stage 15, immunohistochemistry) PMID:2808533; (embryonic stage 14, immunohistochemistry) PMID:2808533; 1 more
- LanB1 (LanB1): (embryonic stage 13, immunohistochemistry) PMID:2808533; (embryonic stage 14, immunohistochemistry) PMID:2808533; 1 more
- LanB2 (Laminin B2): (embryonic stage 14, immunohistochemistry) PMID:2808533; (embryonic stage 13, immunohistochemistry) PMID:2808533; 1 more
- lt (light): (third instar larval stage, RNA in situ) PMID:9649533; (larval stage, northern) PMID:2111263
- Mcm2 (Minichromosome maintenance 2): (embryonic stage, RNA in situ) PMID:7622035
- mirr (mirror): (embryonic stage 15, in situ reporter) PMID:2558049; (embryonic stage 11, in situ reporter)
- Myo31DF (Myosin 31DF): (late embryonic stage, immunohistochemistry) PMID:7589814
- Myo61F (Myosin 61F): (embryonic stage, western) PMID:7589814
- Orcokinin (orcokinin): (third instar larval stage, immunohistochemistry) PMID:25600008; (third instar larval stage, RNA in situ) PMID:25600008; 1 more
- path (pathetic): (third instar larval stage, in situ reporter) PMID:7796812
- per (period): (larval stage, in situ reporter) PMID:10842219
- Phm (Peptidylglycine-alpha-hydroxylating monooxygenase): (larval stage, immunohistochemistry) PMID:9006979
- primo-2 (primo-2): (embryonic stage, northern) PMID:10675607
- Psa (Puromycin sensitive aminopeptidase): (embryonic stage 16, RNA in situ) PMID:11819115; (prepupal stage, RNA in situ) PMID:11819115; 2 more
- Rac1 (Rac1): (embryonic stage, northern) PMID:7958857
- Rop (Ras opposite): (embryonic stage 17, immunohistochemistry) PMID:7917291; (embryonic stage 16, immunohistochemistry) PMID:7917291; 2 more
- RtGEF (Rho-type guanine nucleotide exchange factor): (embryonic stage 13, RNA in situ) PMID:9073073; (embryonic stage 14, RNA in situ) PMID:9073073; 2 more
- Sod1 (Superoxide dismutase 1): (embryonic stage, immunohistochemistry) PMID:15019982; (larval stage, immunohistochemistry) PMID:15019982
- SrpRalpha (Signal recognition particle receptor alpha): (embryonic stage 12, immunohistochemistry) PMID:8360279; (embryonic stage 11, immunohistochemistry) PMID:8360279
- tey (teyrha-meyrha): (embryonic stage, in situ reporter)
- tim (timeless): (larval stage, in situ reporter) PMID:10842219
- trn (tartan): (embryonic stage, in situ reporter) PMID:9409832
- trx (trithorax): (third instar larval stage, immunohistochemistry) PMID:7958911
- tutl (turtle): (embryonic stage 14, RNA in situ) PMID:19686588; (embryonic stage 13, RNA in situ) PMID:19686588
- und (uninitiated): (third instar larval stage, RNA in situ) PMID:10354468
- vri (vrille): (third instar larval stage, RNA in situ) PMID:9258679; (third instar larval stage, in situ reporter) PMID:9258679
- wg (wingless): (embryonic stage, immunohistochemistry)
- z (zeste): (early third instar larval stage, northern) PMID:2853686

Structure: larval digestive system
Any digestive system of the larva.
Identifier: FBbt:00001842
Synonyms: embryonic/larval digestive system
Parent terms: is a digestive system; part of larva
Child terms with annotated genes: cephalopharyngeal skeleton (12); embryonic/larval salivary gland (731); embryonic/larval alimentary canal (2363)
